microRNA set: JMJD6
Species: Homo sapiens
Database: miEAA, NPInter mature

microRNAs (4):
- hsa-miR-92a-1-5p
- hsa-miR-33a-3p
- hsa-miR-92b-3p
- hsa-miR-33b-3p
